# LINC02515

Organism: Homo sapiens
Source: Enrichr library lncHUB lncRNA Co-Expression
Set type: genes whose expression correlates most with the named gene across public RNA-seq samples
Resource: https://amp.pharm.mssm.edu/lnchub/

Genes (100):
SMARCC1, TANK, TRARG1, GASK1A, FGD5, CD36, SLC5A6, TFAP2C, LGALS12, PRKAR2B, PDK3, ARL9, CIDEA, MAGEB4, PADI2, NFE4, EPHB3, LPL, LIPE, MCTS2, MRAS, CSDE1, SMC3, ROPN1, ARSH,
SPAAR, LRRCC1, MMD, DPT, NCALD, EBF1, SYCP1, NFIB, USP1, HDAC2, ZNF521, CXorf49, FABP4, MTMR12, SEMA3G, MPZL1, ECM2, NMT2, FZD4, GABRP, FTMT, LMCD1, TSPYL5, CLMP, GPD1,
PLIN4, ILF2, TDRD1, C14orf180, YME1L1, SERTAD4, TASOR2, GDI2, EIF2B3, LEP, MCM10, YWHAQ, SLC36A4, TIFA, RBP7, CTNNB1, ROPN1B, EN1, SLC35D4, AOC3, PSME4, CD300LG, CYYR1, PAPSS1, RSU1,
SETMAR, RAD51B, ELMOD3, CIDEC, PRPF18, IL34, PALMD, C12orf60, ETV3L, TNN, KANK4, ELF5, SYNCRIP, ADIPOQ, NOL10, CDK2AP1, GPAM, SFRP1, EHF, PLIN1, HORMAD1, AQP7, RAD18, DGAT2, PLAC9
